Organism: Sus scrofa
Source: Gene Ontology annotations
Aspect: molecular function
Evidence codes: IBA biological aspect of ancestor; IEA electronic annotation; ISS sequence or structural similarity

Genes annotated directly (8):
- ACP1: enables, IEA; ISS
- ACP4: enables, IBA; IEA
- CDC25C (cell division cycle 25C): enables, IEA; ISS; IBA
- CDKN3 (cyclin dependent kinase inhibitor 3): enables, IEA; ISS; IBA
- DUSP29: enables, IEA; ISS
- PALD1: enables, IBA
- TNS2 (tensin 2): enables, IBA; IEA
- UBASH3B (ubiquitin associated and SH3 domain containing B): enables, IBA; IEA

Genes annotated directly: enables, IEA (55):
CDC14A, CDC14B, CDC25B, DUSP1, DUSP10, DUSP11, DUSP12, DUSP13B, DUSP14, DUSP16, DUSP19, DUSP2, DUSP23, DUSP26, DUSP28, DUSP3, DUSP4, DUSP5, DUSP6, DUSP8, DUSP9, LOC100620540, LOC100625564, LOC100739485, MDP1,
MTM1, MTMR1, MTMR14, MTMR2, MTMR3, MTMR4, MTMR7, MTMR8, PGP, POC1A, PPP2CA, PTP4A1, PTPDC1, PTPMT1, PTPN1, PTPN11, PTPN2, PTPN23, PTPN6, PTPRB, PTPRD, PTPRH, PTPRJ, PTPRN2, PTPRQ,
RNGTT, SSH1, SSH2, SSH3, TIMM50

Genes annotated directly: enables, IEA; IBA (36):
- PTPRC
- PTPRM
- EYA2
- DUSP22
- PTPRZ1
- PTEN
- I3LCL5
- PTPN7
- PTPRF
- EYA3
- PTPN21
- PTPN4
- PTPN14
- PTPN3
- PTPRG
- PTPN9
- EPM2A
- PTPRA
- PTPRR
- PTPN12
- PTPRK
- PTPRU
- DUSP18
- PTPN13
- PTPN22
- EYA4
- EYA1
- DUSP15
- PTPN5
- PTPN18
- PTPRV
- PTPRO
- PTPRE
- PTPRT
- F1RWZ8
- CDC25A (cell division cycle 25A)

Shown not to apply (1):
- PTPN20: enables, IBA

GO term: protein tyrosine phosphatase activity
Catalysis of the reaction: protein tyrosine phosphate + H2O = protein tyrosine + phosphate.
Identifier: GO:0004725
Parent terms: is a phosphoprotein phosphatase activity
Child terms with annotated genes: non-membrane spanning protein tyrosine phosphatase activity (11); transmembrane receptor protein tyrosine phosphatase activity (4); MAP kinase tyrosine phosphatase activity (6)
